GO term: positive regulation of protein K63-linked deubiquitination
Species: Homo sapiens
Database: Gene Ontology annotations
Description: Any process that activates or increases the frequency, rate or extent of protein K63-linked deubiquitination.
Identifier: GO:1903006
Synonyms: up regulation of protein K63-linked deubiquitination; up-regulation of protein K63-linked deubiquitination; upregulation of protein K63-linked deubiquitination
Parent terms: is a positive regulation of protein deubiquitination; is a regulation of protein K63-linked deubiquitination
Regulates: positively regulates protein K63-linked deubiquitination
Aspect: biological process
Evidence codes: IDA direct assay; IMP mutant phenotype

Genes annotated directly (2):
- VCP (valosin containing protein): involved in, IDA PMID:22970133
- NOP53 (NOP53 ribosome biogenesis factor): involved in, IMP PMID:27824081
